Organism: Homo sapiens
Source: miEAA, miRBase Seed family mature

microRNAs (1):
- hsa-miR-552-3p

microRNA set: ACAGGUG
